Organism: Mus musculus (genes given as human orthologs)
Source: Harmonizome dataset MPO Gene-Phenotype Associations
Set type: phenotype
Association: gene-phenotype associations from phenotyping studies of knockout mice
Measurement: association by various assays depending on phenotype

Genes (26):
DNAAF4, TGFBR2, TDG, ADM, HECTD1, PLXND1, MEGF8, GPC3, DYNC2H1, LTBP1, RRM2B, GJA1, RYR1, VEGFA, AHR, SUFU, SGCD, NRP1, SMARCA4, ENPP1, PDPN, FAS, HSPG2, HEXIM1, TGFBR1,
SOX4

Gene list: abnormal coronary artery morphology
any structural anomaly of any of the arteries that branch from the ascending aorta to supply blood to the heart (Mammalian Phenotype Ontology, MP_0004111)
Link: http://www.informatics.jax.org/searches/Phat.cgi?id=MP:0004111
